Organism: Homo sapiens
Source: Gene Ontology annotations
Aspect: biological process
Evidence codes: IEA electronic annotation

Genes annotated directly (2):
- VPS35 (VPS35 retromer complex component): involved in, IEA
- GRIPAP1 (GRIP1 associated protein 1): involved in, IEA

Further genes annotated to more specific terms (197):
DDI2, MRAP2, LRRC15, MIR766, INS, BMP8A, ROCK2, ARF6, MIR128-1, GRK2, FERMT1, ARRB1, AURKB, SUFU, GDI2, NMU, MARK3, SIAH3, MIR19A, ERLEC1, SP100, OTUD7B, PPFIA1, ADRA2A, ALDH7A1,
LZTFL1, CD36, TRIM40, GPM6B, IRS1, MIR146A, MIR148A, TGFB1, ABHD17B, MIR19B1, SIN3A, CD200, MIR30C1, FOXO1, F2R, PRKACA, ABHD17C, GNAZ, WNK3, RAB23, BCL2L1, MAPT, UFM1, IL1B, IFT27,
FAM76B, WNK1, ILRUN, DERL2, CTNNA1, SIRT6, TMEM98, DNAJA1, APP, KLF7, PPM1F, PRKN, ANXA13, PDE8B, RAB11FIP1, LRRK2, BAG3, REST, YOD1, RHBDF1, AP2M1, UBE2G2, GNAO1, PID1, LMAN1,
NPFF, CLDN18, RHOQ, NSFL1C, EPHA5, KCNJ11, PDE1C, SUMO1, FAM3D, CABP1, DRD3, CYP51A1, POLR1A, IL12A, LATS1, UBXN2B, HMGCR, SAPCD2, MEST, CSK, SYT4, NR1H3, PICALM, YWHAE, CLTC,
SNX3, HADH, ABI3, DERL3, KCNB1, UBAC2, PIM3, MACROH2A1, IL12B, LNCPRESS1, RSAD2, JAK2, CHGA, GBP1, MDFIC, MTOR, ACTN2, NACA, LGALS13, SNX12, CAV3, BTF3, NEDD4L, BARD1, TMEM59,
TAX1BP3, TTBK2, MIR29B1, FZD9, SVIP, AKT1, MAP1A, GOPC, MIR199A1, WNK4, LYPLA1, RHBDF2, MIDN, YWHAZ, ADRA2C, OPRM1, BAG4, IDH2, CCN3, MFHAS1, RAB11FIP3, UBE2J1, ABHD17A, UCP2, ADTRP,
SERGEF, RANGAP1, PKDCC, APOE, LILRB4, PIAS4, PARK7, APOD, ABCC8, COPS9, LATS2, DAB2, JAGN1, CDK2, RAB11FIP5, SFN, PPP2R5A, C11orf65, INHBB, DPH3, SNX33, CDK9, COMMD1, SRRM3, DRD2,
VCP, CHP1, LEPROT, SPI1, MTNR1B, ANKRD13A, YWHAB, FRMD4A, RIPOR2, ERP29, OS9, DRD4, GSK3B, TMBIM1, NFKBIA, LYPLAL1, RNF4, SIRT4, PSMD9, NUMB, MRAP, MIR93

GO term: negative regulation of protein localization
Any process that stops, prevents or reduces the frequency, rate or extent of a protein localization.
Identifier: GO:1903828
Synonyms: down regulation of cellular protein localisation; down regulation of cellular protein localization; down-regulation of cellular protein localisation; down-regulation of cellular protein localization; downregulation of cellular protein localisation; downregulation of cellular protein localization
Parent terms: is a regulation of protein localization; is a negative regulation of biological process
Regulates: negatively regulates intracellular protein localization
Child terms with annotated genes: negative regulation of protein transport (106); negative regulation of protein localization to chromatin (11); negative regulation of protein localization to lysosome (2); negative regulation of protein localization to nucleus (32); negative regulation of protein localization to microtubule (5); negative regulation of protein localization to cilium (5); negative regulation of protein localization to mitochondrion (9); negative regulation of protein localization to cell periphery (36); negative regulation of protein localization to centrosome (3); negative regulation of protein localization to chromosome, telomeric region (1); negative regulation of protein localization to membrane (37); negative regulation of protein localization to endoplasmic reticulum (2); negative regulation of protein localization to endosome (1); negative regulation of protein localization to cell leading edge (1); negative regulation of protein localization to cell surface (11)
